Phenotype: abnormal spleen white pulp morphology
Species: Mus musculus
Database: Mouse Genome Informatics, Mammalian Phenotype annotations of single-gene genotypes
Description: any structural anomaly of the parenchymatous tissue of the spleen that surrounds splenic blood vessels, consists of compact masses of lymphatic cells and is where foreign material removed from the blood is used to initiate an immune reaction that results in the production of antibodies
Identifier: MP:0002357
Synonyms: abnormal splenic white pulp morphology
Parent terms: is a abnormal spleen morphology
Child terms with annotated genes: abnormal spleen periarteriolar lymphoid sheath morphology (14); abnormal spleen marginal zone morphology (120); abnormal spleen marginal sinus morphology (4); absent spleen white pulp (6); abnormal metallophilic macrophage morphology (7); abnormal spleen B cell follicle morphology (142); intermingled spleen red and white pulp (16); increased spleen white pulp amount (26); decreased spleen white pulp amount (33)

Genes whose perturbation gives this phenotype (45):
- Foxp3 (forkhead box P3): Foxp3<sf>/Y PMID:2053595
- Socs1 (suppressor of cytokine signaling 1): Socs1<tm1Kish>/Socs1<tm1Kish> PMID:9861011; Socs1<tm1Wehi>/Socs1<tm1Wehi> PMID:10490099
- Bcl2 (B cell leukemia/lymphoma 2): Bcl2<tm1Sjk>/Bcl2<tm1Sjk> PMID:8402909
- Sharpin (SHANK-associated RH domain interacting protein): Sharpin<cpdm>/Sharpin<cpdm> PMID:10201907
- Fam76b (family with sequence similarity 76, member B): Fam76b<Gt(IST14004H1)Tigm>/Fam76b<Gt(IST14004H1)Tigm> PMID:37643469
- Apcs (amyloid P component, serum): Apcs<tm1Mpe>/Apcs<tm1Mpe> PMID:15147569; Apcs<tm1Mpe>/Apcs<+> PMID:15147569
- Alox15 (arachidonate 15-lipoxygenase): Alox15<tm1Fun>/Alox15<tm1Fun> PMID:17043146
- Cdkn1c (cyclin dependent kinase inhibitor 1C): Cdkn1c<tm1Kat>/Cdkn1c<tm1Kat> PMID:10731669
- Fads2 (fatty acid desaturase 2): Fads2<tm1Mtna>/Fads2<tm1Mtna> PMID:19351970
- Jak3 (Janus kinase 3): Jak3<tm1Tks>/Jak3<tm1Tks> PMID:8777722; Jak3<tm1Ljb>/Jak3<tm1Ljb> PMID:10419884
- Prkdc (protein kinase, DNA activated, catalytic polypeptide): Prkdc<scid>/Prkdc<scid> PMID:6823332; Prkdc<scid>/Prkdc<scid> PMID:15879151; Prkdc<scid>/Prkdc<scid> PMID:8806787
- Lta (lymphotoxin A): Lta<tm1Jods>/Lta<tm1Jods> PMID:12115620; Lta/Tnf<tm1Jods>/Lta/Tnf<tm1Jods> PMID:9368616; Lta/Tnf<tm1Jods>/Lta/Tnf<tm1Jods> PMID:12115620
- Lat (linker for activation of T cells): Lat<tm2.1Mal>/Lat<tm2.1Mal> PMID:12970761
- Cxcr2 (C-X-C motif chemokine receptor 2): Cxcr2<tm1Mwm>/Cxcr2<tm1Mwm> PMID:8036519
- Ryr2 (ryanodine receptor 2, cardiac): Ryr2<tm1.1Hnis>/Ryr2<tm1.1Hnis> PMID:25087098
- Eps15 (EGFR pathway substrate 15): Eps15<tm1Noff>/Eps15<tm1Noff> PMID:23226392
- Twist2 (twist basic helix-loop-helix transcription factor 2): Twist2<tm1(cre)Dor>/Twist2<tm1(cre)Dor> PMID:12553906
- Runx1 (runt related transcription factor 1): Runx1<tm2.1Gss>/Runx1<tm2.1Gss> PMID:23823022
- Dock2 (dedicator of cyto-kinesis 2): Dock2<tm1Tsas>/Dock2<tm1Tsas> PMID:11518968
- Inca1 (inhibitor of CDK, cyclin A1 interacting protein 1): Inca1<tm1Cmt>/Inca1<tm1Cmt> PMID:21540187
- Cxcr4 (C-X-C motif chemokine receptor 4): Cxcr4<tm1.1Bala>/Cxcr4<+> PMID:22438253
- Tcirg1 (T cell, immune regulator 1, ATPase, H+ transporting, lysosomal V0 protein A3): Tcirg1<tm1Utku>/Tcirg1<tm1Utku> PMID:15294947
- Cyrib (CYFIP related Rac1 interactor B): Cyrib<m1Ivdi>/Cyrib<m1Ivdi> PMID:31285585
- Nfkb2 (nuclear factor of kappa light polypeptide gene enhancer in B cells 2, p49/p100): Nfkb2<tm1Sbn>/Nfkb2<tm1Sbn> PMID:9432973; Nfkb2<Lym1>/Nfkb2<+> PMID:18025196; Nfkb2<Lym1>/Nfkb2<Lym1> PMID:18025196
- Cacybp (calcyclin binding protein): Cacybp<GT(OST39970)Lex>/Cacybp<GT(OST39970)Lex> PMID:16413921
- Ltb (lymphotoxin B): Ltb<tm1Flv>/Ltb<tm1Flv> PMID:9133428
- Trp53 (transformation related protein 53): Trp53<tm1Yjc>/Trp53<tm1Yjc> PMID:23166633; Trp53<tm1.1Manf>/Trp53<tm1.1Manf> PMID:24013501
- Asxl1 (ASXL transcriptional regulator 1): Asxl1<tm1.1Mjxu>/Asxl1<tm1.1Mjxu> PMID:24255920
- Gt(ROSA)26Sor (gene trap ROSA 26, Philippe Soriano): Gt(ROSA)26Sor<tm1(RNAi:Bmpr2)Dliu>/Gt(ROSA)26Sor<+> PMID:17496203
- Ccl21a (C-C motif chemokine ligand 21 (serine)): plt/plt PMID:9531599
- Spib (Spi-B transcription factor (Spi-1/PU.1 related)): Spib<tm1Mcs>/Spib<tm1Mcs> PMID:9384589
- Bmi1 (Bmi1 proto-oncogene, polycomb ring finger): Bmi1<tm1Brn>/Bmi1<tm1Brn> PMID:7926765
- Pfdn1 (prefoldin 1): Pfdn1<Gt(GTR1.3)1Rul>/Pfdn1<Gt(GTR1.3)1Rul> PMID:18566413
- Abl1 (Abl proto-oncogene 1, non-receptor tyrosine kinase): Abl1<m1>/Abl1<m1> PMID:2065353
- Ighm (immunoglobulin heavy constant mu): Ighm<tm1Che>/Ighm<tm1Che> PMID:17899553
- Cebpb (CCAAT/enhancer binding protein beta): Cebpb<tm1Vpo>/Cebpb<tm1Vpo> PMID:7744000
- Ifng (interferon gamma): Ifng<tm1Ts>/Ifng<tm1Ts> PMID:9531602
- Tnf (tumor necrosis factor): Tnf<tm1Jods>/Tnf<tm1Jods> PMID:11672536; Tnf<tm2Jods>/Tnf<tm2Jods> PMID:11672536; Lta/Tnf<tm1Jods>/Lta/Tnf<tm1Jods> PMID:12115620
- Pcsk1 (proprotein convertase subtilisin/kexin type 1): Pcsk1<tm1Dfs>/Pcsk1<tm1Dfs> PMID:22396549
- E2f2 (E2F transcription factor 2): E2f2<tm1Zubi>/E2f2<tm1Zubi> PMID:11754817
- Ctsd (cathepsin D): Ctsd<tm1Cptr>/Ctsd<tm1Cptr> PMID:7641679
- Prf1 (perforin 1 (pore forming protein)): Prf1<tm1Sdz>/Prf1<tm1Sdz> PMID:15069016
- Hprt1 (hypoxanthine phosphoribosyltransferase 1): Hprt1<tm1(CUX1)Anep>/Hprt1<+> PMID:17018605
- Mitf (melanogenesis associated transcription factor): Mitf<mi-di>/Mitf<mi-di> PMID:4092923
- Fos (Fos proto-oncogene, AP-1 transcription factor subunit): Fos<tm1Wag>/Fos<tm1Wag> PMID:1465144

Further genes annotated to more specific terms (241):
Abcc10, Abcc4, Ackr3, Adgrg3, Aglna, Ahr, Aire, Akap13, Apoe, Arhgap1, Arhgef1, Arid3a, Asl, B3gnt5, Bach2, Bank1, Bcl10, Bcl2l11, Bcl3, Bcl6, Becn1, Bhlhe40, Birc3, Blnk, Btk,
Bub1b, C3, C4b, C5ar1, Card11, Ccr7, Cd19, Cd209a, Cd22, Cd28, Cd37, Cd40, Cd40lg, Cd72, Cd79a, Cd79b, Cd84, Cd86, Cdh17, Cdkn2a, Cdkn2b, Cdkn2c, Cog6, Cr2, Cxcl13,
Cxcr5, Cyld, Cyp19a1, Dcc, Dck, Dclre1c, Def6, Diaph1, Dido1, Dkc1, Dlk1, Dock10, Dock11, Dock8, Dph6, Dtx1, Dusp22, Efhd2, Esr1, Fas, Fcamr, Fcmr, Fen1, Fli1, Flt3,
Fnip1, Fzd9, Gabpb2, Galnt1, Gapt, Gata1, Gimap5, Git2, Gm5544, Gnb1l, Gon4l, Gpc3, Grk6, H2-Ab1, Hax1, Hbb, Icos, Icosl, Ifnb1, Igh, Igh-J, Ikzf1, Ikzf3, Il21, Il2rb,
Il2rg, Irf4, Irf8, Itfg2, Jak2, Kdelr1, Kif15, Lair1, Lamp2, Lax1, Lgals9, Lrrc8a, Ltbr, Ly6a, Lyn, Mad2l1, Magt1, Malt1, Maml1, Map3k14, Mapkapk2, Marco, Mark2, Mefv, Mfge8,
Mfng, Mir146, Mir155, Mirc14, Mirc30, Mtor, Mxi1, Myb, Mybl1, Myoz1, Ncf2, Ncoa3, Nedd9, Nfatc2, Nfkb1, Nfkbia, Nfkbib, Nfkbid, Nkx2-3, Notch2, Npm1, Npy1r, Ociad1, Parp14, Pdia6,
Pgap3, Phf20, Pi16, Picalm, Pik3cd, Pkn1, Pld4, Pnp, Polb, Pole4, Pou2af1, Ppt2, Prkcd, Prkcz, Psmb10, Ptpn2, Ptpn22, Ptprc, Ptprj, Rag2, Rarres1, Rbm38, Recql4, Rel, Rela,
Relb, Rgs1, Rgs13, Rhof, Rragc, Rras2, Rrm2b, S1pr2, Sash3, Scarf1, Sell, Sema4d, Sfn, Sgpl1, Sh2d1a, Sh2d3c, Sh3bp2, Siglec1, Slc37a4, Slc4a4, Slc7a7, Son, Sppl2a, St3gal2, St6gal1,
St6galnac2, Steap3, Stk4, Syk, t, Tbrg1, Terc, Tgfbr3, Tle4, Tlr7, Tlr8, Tnfaip8l2, Tnfrsf11a, Tnfrsf13b, Tnfrsf13c, Tnfrsf1a, Tnfrsf21, Tnfsf11, Tnfsf13, Tnfsf13b, Tnip1, Tom1l2, Tradd, Traf2, Traf3ip2,
Traf6, Trex1, Trip10, Ttc7, Twsg1, Tyrobp, Unc93b1, Vav2, Vhl, Was, Wbp1l, Wipf1, Xrcc6, Zc3h12c, Zeb1, Zfpm1
